# early-childhood-onset neurodegeneration with retinitis pigmentosa, sensorineural hearing loss, and demyelinating peripheral neuropathy

Organism: Mus musculus
Source: Alliance of Genome Resources disease annotations
Evidence codes: IEA electronic annotation

A neurodegenerative disease characterized by onset in early childhood of progressive walking difficulties, progressive visual impairment and blindness due to retinitis pigmentosa, sensorineural hearing loss, demyelinating peripheral neuropathy, and severely impaired intellectual development with poor or absent speech that has material basis in homozygous mutation in the KLC4 gene on chromosome 6p21.

Associated genes (1):
- Klc4 (kinesin light chain 4): implicated via orthology, IEA based on KLC4 (Hsa)

Identifier: DOID:0070806
Synonyms: CONDRHN; NEURODEGENERATION, EARLY-CHILDHOOD-ONSET, WITH RETINITIS PIGMENTOSA, SENSORINEURAL HEARING LOSS, AND DEMYELINATING PERIPHERAL NEUROPATHY
Parent terms: is a autosomal recessive disease; is a sensorineural hearing loss; is a retinitis pigmentosa; is a neurodegenerative disease; is a neuropathy
